Set: WP_NON_CLASSICAL_ROLE_OF_VITAMIN_D
Species: Homo sapiens
Database: MSigDB 2026.2.Hs, WikiPathways
Description: Non classical role of vitamin D
Exact source: WP5133

Members (8):
REN ACE2 CYP2R1 AGTR2 AGT AGTR1 CYP27B1 ACE
